Relations of Homo sapiens MAST1 in MSigDB transcription factor motif sets, through Pathway Commons

MAST1 has its expression controlled by E4F1; ESR1; ESRRA; LEF1; MYOG; NFE2L2; NHLH1; REPIN1; SOX9; SP1; TCF3; TFAP4.